# REST 18959480 CHIPCHIP MESC MOUSE

Organism: Mus musculus (genes given as human orthologs)
Source: ChEA3, literature ChIP-seq library
Content: genes bound by the factor in one published ChIP-seq study

Putative targets (1923):
AACS AARS2 AASDHPPT ABCB4 ABCB6 ABCB9 ABCC1 ABCC12 ABCC5 ABCG2 ABHD16A ABHD4 ABHD5 ABLIM2 ABT1 ABTB3 ACAD11 ACBD5 ACBD6 ACE ACER3 ACO1 ACOT1 ACOT2 ACSL6
ACTA1 ACTL6B ACTN4 ACTR3 ACTR3B ACVR1 ACVR1B ACVRL1 ADAM11 ADAM23 ADAM29 ADAM7 ADAMTS13 ADAMTS2 ADAMTS20 ADAP2 ADARB2 ADAT2 ADCK1 ADCY4 ADCY5 ADCY9 ADCYAP1 ADGRB1 ADGRB3
ADGRG3 ADM ADPRS ADRA1A ADRA2A ADRA2C ADRB3 ADRM1 AEBP2 AFF1 AFG1L AGAP1 AGAP2 AGAP3 AGO1 AGO4 AGTPBP1 AGTR1 AHDC1 AHI1 AIF1 AIPL1 AKT2 AKT3 ALG2
ALG3 ALK AMY2A ANGEL1 ANGPT4 ANGPTL6 ANK1 ANK3 ANKRA2 ANKRD1 ANKRD40 ANKS6 ANO4 ANO5 ANP32E ANXA4 AP1B1 AP1G1 AP1S1 AP2M1 AP3B2 AP3D1 APAF1 APBA2 APC2
API5 APLP1 APOM APRT ARAP1 ARAP3 ARC ARF4 ARHGAP1 ARHGAP26 ARHGAP35 ARHGEF1 ARHGEF10L ARHGEF18 ARHGEF2 ARID1A ARID5A ARL4A ARL6IP6 ARMC7 ARMC8 ARPC1A ARPC4 ARPP21 ARRB1
ART3 ARTN ARVCF ASAP3 ASB1 ASB10 ASB18 ASB3 ASB8 ASIC1 ASIC2 ASIC3 ASRGL1 ASTN1 ASTN2 ATL1 ATOH1 ATP1A3 ATP23 ATP2B2 ATP2B4 ATP2C1 ATP5MG ATP5PO ATP6V0A1
ATP6V0E2 ATP6V1B2 ATP6V1H ATP7B ATXN10 ATXN7L1 AVEN AXIN2 AZI2 AZIN2 B3GNT2 B4GALNT2 B4GALNT4 BABAM2 BACH1 BACH2 BARHL1 BCAN BCKDHB BCL2 BCL3 BCL9 BCO1 BDH1 BDKRB2
BDNF BEST2 BHLHE23 BIK BLCAP BLNK BLOC1S4 BMAL1 BMP2 BMP7 BMPR1B BNC1 BNIP2 BNIP3 BRD1 BRI3 BRSK2 BSN BSX BTBD3 BTBD7 BTBD9 BTG1 BTRC BUB3
BUD31 C14orf39 C1QA C1QL2 CABP1 CABP2 CABP7 CACNA1A CACNA1B CACNA1D CACNA1E CACNA1G CACNA1H CACNA2D2 CACNA2D3 CACNG1 CACNG2 CACNG5 CACYBP CADM1 CADM3 CADPS CALB1 CALM1 CALM2
CALN1 CAMK1G CAMK2A CAMK2B CAND2 CAPN11 CAPN5 CAPNS1 CAPZA2 CARHSP1 CARTPT CASP8AP2 CASP9 CAST CBLN1 CBLN4 CBY2 CCDC43 CCDC50 CCDC59 CCDC66 CCKAR CCL1 CCL17 CCN1
CCNC CCND2 CCNF CCNH CCNK CCNL1 CCR7 CD177 CD19 CD300E CD37 CD52 CD53 CD86 CDC42EP1 CDC42EP5 CDC7 CDCA2 CDH12 CDH13 CDH2 CDH20 CDH22 CDH26 CDH3
CDH4 CDH6 CDH7 CDH8 CDK12 CDK18 CDK2AP2 CDK5R1 CDK5R2 CDK5RAP1 CDK8 CDKN1A CDON CDYL CELF2 CELF3 CELF4 CELF6 CELSR3 CEP131 CEP68 CEP70 CES1 CFP CHAT
CHCHD3 CHD1L CHD6 CHGA CHGB CHKA CHL1 CHORDC1 CHRD CHRM3 CHRM4 CHRNA3 CHRNB2 CHST1 CHST8 CIITA CIMAP1A CIMAP1C CIT CITED2 CKAP4 CKMT1A CLEC11A CLEC4F CLIP2
CLNK CLPS CLRN3 CLSTN2 CLYBL CMKLR1 CNGA3 CNNM1 CNNM2 CNOT10 CNOT4 CNPY3 CNTN2 CNTN3 CNTN6 CNTNAP2 CNTNAP4 COBL COL11A1 COL13A1 COL5A3 COL7A1 COMP COPS2 COPS3
CORO6 COX10 COX6A2 COX8BP CPE CPEB2 CPLX1 CPLX2 CPLX3 CPLX4 CPNE2 CPNE4 CPNE7 CPNE9 CPSF1 CPT1B CPXM2 CPZ CRADD CREG2 CRELD2 CREM CRH CRHR1 CRHR2
CRIP2 CRMP1 CROCC CRTAC1 CRX CRY1 CRY2 CRYAA CRYBA2 CRYBA4 CRYZ CSF3R CSMD1 CSNK2A1 CSTF2T CTBP1 CTDSP1 CTDSP2 CTNNA3 CTNNB1 CTNNBL1 CTNND2 CTTN CUX2 CX3CL1
CXCL10 CXXC5 CYB5R4 CYC1 CYGB CYLD CYP1B1 CYP24A1 CYP27B1 CYP2E1 CYP46A1 DAD1 DAGLA DALRD3 DAPK1 DAPK2 DBH DCLRE1A DCP1A DCP1B DCUN1D4 DCX DDAH2 DDX1 DDX20
DDX25 DDX3Y DDX56 DEF6 DEGS2 DENND2A DEPDC5 DGKG DGUOK DHCR7 DHDDS DHRS7 DHRS7B DHX32 DHX35 DIABLO DICER1 DIRAS1 DISP2 DLEU7 DLGAP1 DLGAP2 DLGAP3 DLGAP4 DLX4
DMAP1 DMRT1 DMRTA2 DNAAF11 DNAH11 DNAJA3 DNAJB5 DNAJC18 DNAJC6 DNAJC9 DNASE1L3 DNER DNM1 DNM2 DNM3 DNMBP DNMT3A DOCK2 DOCK4 DOK5 DOT1L DPF2 DPH2 DPP10 DPP6
DPP9 DPPA2 DPPA3 DPY19L1 DPYSL4 DPYSL5 DRC9 DRD2 DRD5 DRG2 DSCAM DTNB DUSP2 DYNC1LI1 DYNC2I2 DYNLL2 DYNLT1 DYNLT2 DYRK1A DYRK1B DYRK3 DYSF E2F2 E2F7 EBF4
EBI3 ECEL1 ECHDC1 EDA EDN1 EDN2 EDN3 EEA1 EEF1A2 EEF1B2 EEFSEC EFHB EFL1 EFNA2 EFNB3 EGR1 EGR4 EID2 EIF2D EIF3D EIF3K EIF3M EIF4ENIF1 EIF4G3 EIPR1
ELAVL2 ELAVL3 ELAVL4 ELMO1 ELOVL2 EMILIN1 ENC1 ENPP3 ENPP7 ENTPD2 EPB41L3 EPC2 EPCAM EPHA10 EPHA4 EPHA7 EPHA8 EPM2A EPN2 EPS8L1 EPX ERCC1 ERG ESPN ESRP1
ESRRB ESYT1 ETFB EVC EXOC4 EXOSC2 EXOSC5 EXTL3 EYA2 F12 FA2H FADS1 FADS2 FBXL18 FBXL6 FBXO2 FBXO31 FBXO39 FBXO41 FBXO7 FBXW11 FBXW7 FEM1A FES FEV
FGD2 FGD3 FGF12 FGF14 FGF18 FGF20 FGF9 FGG FHIT FHL3 FHOD3 FIBP FIGN FIS1 FIZ1 FKBP10 FLACC1 FLNB FLRT1 FLRT2 FLT4 FNBP1L FNDC5 FNTB FOSB
FOXA2 FOXB1 FOXB2 FOXD1 FOXI2 FOXK1 FOXN3 FOXO6 FOXP4 FSTL4 FSTL5 FTMT FUBP3 FXYD4 FXYD6 FZD10 FZD2 G0S2 GAB3 GABARAPL2 GABRA2 GABRB3 GABRD GAD1 GAD2
GALK2 GALNT10 GALNT13 GALNT18 GALNT9 GALNTL5 GALR1 GARNL3 GAS6 GAST GATB GBX1 GCC1 GDAP1 GDAP1L1 GDI2 GFI1B GFM2 GFPT2 GHITM GHSR GIT1 GJA9 GJB5 GLI3
GLRA1 GLRA3 GLRB GLRX3 GLT1D1 GMEB2 GMNN GNA13 GNA15 GNAO1 GNAS GNB1 GNG2 GNG4 GNG8 GNPTG GNS GOLGA5 GOSR2 GOT2 GP2 GP5 GPAM GPANK1 GPATCH1
GPIHBP1 GPM6A GPR12 GPR132 GPR149 GPR153 GPR158 GPR19 GPR26 GPR4 GPR6 GPRC5B GPRIN1 GPS2 GPX5 GRAP2 GRB10 GRB14 GRIA2 GRID1 GRIK2 GRIK4 GRIK5 GRIN1 GRIN2A
GRIN2C GRIP1 GRIP2 GRIPAP1 GRK1 GRK6 GRM1 GRM4 GRM6 GRP GSE1 GSPT1 GSX1 GTF2E1 GTF2H2 GTF2I GTF3C5 GTPBP3 GUCA2B GUCY1A1 GUCY1B2 H2AC25 HACD2 HAGH HAGHL
HAO1 HAP1 HCK HCLS1 HCN2 HCN3 HCRT HDAC4 HELZ HEMK1 HES1 HES2 HES3 HHAT HHATL HIC1 HIF1AN HIGD2A HIPK3 HIRA HK2 HK3 HKDC1 HLCS HLTF
HMG20A HMGB1 HMGB4 HMGN2 HMGN3 HMX1 HNF4A HNRNPD HPCA HPD HRH2 HRH3 HS3ST3B1 HS6ST1 HSD17B12 HSD17B13 HSPA4 HTR1A HTR3A HTR5A HTR6 HUNK IARS1 ID4 IER3IP1
IFNAR2 IFNG IFT22 IFT27 IGF2BP1 IGFALS IGFBPL1 IGSF21 IGSF3 IHH IKBKB IKBKG IL10RB IL11 IL12RB1 IL17RA IL17RD IL27RA IL3 IL7 ILF3 IMMP2L INA INCENP INHBB
INPP4A INPP5F INTS6 IP6K2 IPMK IPO13 IQCB1 IQSEC1 IQSEC3 IRF4 IRX2 IRX4 ISCA1 ITPR2 ITPR3 ITPRID2 ITSN1 JADE2 JAG2 JAM2 JAM3 JCHAIN JPH2 JPH3 JPH4
JRK KANK1 KATNA1 KAZALD1 KBTBD4 KBTBD8 KCNAB2 KCNB1 KCNC1 KCNC2 KCND3 KCNH1 KCNH5 KCNH6 KCNIP1 KCNIP2 KCNJ15 KCNJ6 KCNK12 KCNK3 KCNK5 KCNMB2 KCNN4 KCNQ2 KCNRG
KCNS2 KCNT1 KCTD10 KCTD13 KCTD5 KDM5D KHDRBS3 KIF11 KIF12 KIF13A KIF5A KIRREL1 KIRREL3 KISS1R KLC1 KLF13 KLF3 KLF6 KLF7 KLF9 KLHL7 KLHL8 KLK3 KMT5B KMT5C
KNCN KPNB1 KPTN KRTAP12-1 KY L1CAM LAMB3 LAMC3 LARP4B LBX1 LBX2 LEMD1 LEMD2 LEP LETMD1 LGALS3 LGI2 LGMN LGR5 LHFPL4 LHX1 LHX2 LHX3 LHX4 LHX5
LIMK1 LIN28A LINGO1 LINGO2 LMO1 LMO3 LPAR3 LRFN1 LRFN2 LRFN3 LRIG3 LRIT2 LRP1 LRP11 LRP1B LRPPRC LRR1 LRRC15 LRRC4C LRRN2 LRRN3 LRRTM4 LSG1 LY6G5C LY6G6C
LY6H LYPD4 LYPLA1 LYSMD3 LZIC LZTS2 MACROH2A1 MAD1L1 MADD MAEA MAFB MAGI1 MAMDC2 MAN1B1 MAN2A2 MAN2B2 MAN2C1 MANF MAP1LC3B MAP2K4 MAP2K5 MAP3K14 MAP3K7 MAP3K9 MAP4K1
MAPK11 MAPK8IP1 MAPK8IP2 MAPKAP1 MAPKAPK2 MAPRE3 MAPT MARCO MASP2 MAST1 MAT2B MATN1 MBP MC3R MC4R MCC MCHR1 MCPH1 MDGA2 MDH1B MED13L MED18 MED23 MED27 MEF2D
MEIS3 MELK METRN METTL2A MFAP3 MFNG MGAT3 MGAT5B MICU1 MKLN1 MKRN2 MMP24 MOB3C MOBP MORC1 MOV10 MPPED1 MPV17 MPV17L MRAS MRM1 MRPL10 MRPL17 MRPL39 MRPL58
MRPS33 MRPS5 MRPS6 MSH6 MSRA MSRB2 MSX1 MSX2 MTA1 MTERF2 MTHFS MTMR3 MTMR9 MTNR1B MTOR MYCN MYEF2 MYG1 MYH14 MYH2 MYO18A MYO3A MYO5B MYO9B MYOD1
MYRIP MYT1 MYT1L NAA35 NAGPA NALF2 NANOG NANOS2 NANP NAPB NAV1 NAXE NCALD NCAM1 NCAN NCBP2 NCK1 NCKAP1L NCLN NCOA5 NCR1 NCS1 NDST1 NDUFA12 NDUFB3
NDUFS1 NDUFS3 NEBL NECTIN1 NECTIN2 NEDD1 NEDD4L NEDD9 NEFL NEFM NEK11 NEK6 NELL2 NEO1 NEUROD1 NEUROD2 NEUROD4 NEUROG3 NF2 NFAM1 NFASC NFAT5 NFE2L1 NFIC NHLRC1
NINJ2 NIPBL NKX3-2 NLK NLRP14 NLRP5 NMNAT1 NMNAT2 NMS NMUR2 NOS1 NOS2 NPAS1 NPAS4 NPC1 NPC2 NPDC1 NPEPL1 NPHP3 NPHS1 NPLOC4 NPM2 NPPA NPPB NPTX1
NPTX2 NPTXR NPY2R NR1D1 NR1I3 NR2C1 NR2E1 NR2F1 NR4A1 NR5A2 NRF1 NRG3 NRIP3 NRSN1 NRXN1 NRXN2 NRXN3 NSF NSG1 NSUN2 NSUN3 NT5C3B NTM NTN1 NTRK2
NTRK3 NTSR2 NUCB2 NUDT15 NUDT3 NUDT4 NUP210 NUP43 NUP54 NVL NXPH1 NXPH2 OCLN OGDH OLFM1 OLFM3 OLFM4 OLIG1 OMA1 ONECUT1 ONECUT2 OPRL1 OPRM1 OR1D2 ORC5
ORM1 OSBP2 OSBPL2 OSBPL3 OSMR OTOA OTOG OTOP3 OTOR OTP OTUD7A OVCA2 PADI4 PAFAH1B3 PAH PANK1 PAPOLA PAQR7 PAQR9 PARD3 PARG PARP1 PARVB PARVG PAX2
PAX4 PAX7 PAX8 PAXIP1 PBX3 PCBD1 PCBP3 PCDH1 PCDH17 PCDH7 PCDH8 PCDHA1 PCDHA2 PCDHAC1 PCDHB3 PCDHGA10 PCDHGA5 PCGF5 PCMT1 PCSK1 PCSK2 PDCD6IP PDE2A PDE4D PDE4DIP
PDE5A PDGFC PDIA5 PDLIM4 PDPN PDSS1 PDYN PEX2 PEX3 PFKM PGBD5 PGGT1B PGK2 PGLYRP3 PGLYRP4 PGM1 PHACTR1 PHACTR3 PHF12 PHF2 PHIP PHKB PHYHIPL PIGQ PIGS
PIGV PIK3AP1 PIK3CB PIK3R1 PIM3 PIP5K1A PIPOX PITPNM2 PITX1 PIWIL1 PJA1 PJA2 PKD1L2 PKNOX1 PLA2G6 PLAT PLCD4 PLCE1 PLCG2 PLCH2 PLD5 PLEK PLEKHB2 PLEKHF2 PLOD3
PLPP3 PLS3 PLTP PLXDC2 PLXNA1 PLXNA2 PLXNA4 PMAIP1 PMM2 PNMA2 PNPLA3 PODXL POGK POLN POLQ POLR2B POLR3B POLR3K POP5 POR POU2F2 POU3F2 POU4F2 PPARGC1B PPFIA2
PPIH PPIP5K1 PPL PPM1B PPM1E PPME1 PPP1R13L PPP1R16B PPP1R3C PPP2R2C PPP2R5C PPP3CA PPP6C PPT2 PRDM1 PRDM16 PRIMA1 PRKAR2A PRKCA PRKCB PRKCE PRKCZ PRKD2 PRKG1 PRM1
PRMT6 PRMT8 PRND PROC PRODH PROM2 PRPH2 PRRC2A PRSS27 PSD PSD2 PSMB2 PSMD11 PSMF1 PTEN PTF1A PTGES PTGIS PTGR2 PTHLH PTK2B PTPN11 PTPRD PTPRF PTPRM
PTPRN PTPRN2 PTPRR PTPRT PTPRU PURA PUS3 QPCTL QSOX2 QTRT1 QTRT2 RAB11FIP4 RAB28 RAB33B RAB34 RAB35 RAB37 RAB39B RAB3C RAB4A RAB5C RAB7A RABAC1 RABEP2 RABGAP1L
RAC2 RACGAP1 RACK1 RAD18 RAD51 RAD54L2 RAF1 RAI2 RALGAPA1 RALGPS2 RAMP2 RAP1GAP2 RAPGEF1 RAPGEF6 RARS1 RASGEF1B RASL10B RASSF2 RASSF3 RBBP6 RBFOX1 RBM19 RBMS3 RBMY1A1 RBP7
RCHY1 RDH13 RDH16 RDM1 REEP2 RELN RESP18 REST REXO4 RFX4 RFXANK RGMB RGR RGS17 RGS18 RGS20 RGS7 RGS9 RHBDL3 RHBG RHCG RHOT1 RHPN1 RIC3 RIMS2
RIMS3 RIMS4 RIPPLY3 RLIM RNASEH1 RND1 RNF125 RNF32 RNF38 RNF6 RNPS1 ROBO2 ROM1 ROPN1L RORA RPE RPH3A RPL13 RPL14 RPL21 RPL22 RPL26 RPL29 RPL38 RPL7L1
RPLP1 RPP25 RPRM RPRML RPS15A RPS21 RPS7 RPUSD4 RRAGC RTL6 RTN1 RTN2 RTN4R RTTN RUFY1 RUNDC3A RXFP2 RXFP3 RXRA RXRB RYBP RYR2 S1PR3 S1PR4 SAG
SALL1 SALL3 SAMD14 SAP30 SATB2 SBK1 SC5D SCAMP5 SCAP SCARB2 SCEL SCG3 SCGN SCMH1 SCML2 SCN10A SCN3B SCNN1G SCRT1 SCUBE1 SDK1 SEC11C SEC14L1 SEC14L3 SEC16B
SEC22B SEC23IP SELP SEMA4F SEMA5B SEMA6A SEMA6D SEMA7A SENP1 SENP2 SESN2 SETX SEZ6 SEZ6L2 SF3B5 SFRP2 SFSWAP SFXN1 SGCB SGCD SGCZ SGPP1 SGSM1 SGTA SH2D3C
SH2D4B SH3GL3 SHARPIN SHH SHMT1 SHMT2 SHOX2 SHPK SHQ1 SHROOM3 SIK1 SIK2 SIRT7 SIX6 SKAP1 SKOR1 SLC12A5 SLC12A7 SLC13A3 SLC16A14 SLC16A9 SLC17A6 SLC18A1 SLC1A3 SLC24A5
SLC25A21 SLC25A26 SLC25A27 SLC25A30 SLC26A11 SLC26A4 SLC26A5 SLC26A7 SLC26A9 SLC27A4 SLC28A3 SLC29A1 SLC2A1 SLC2A9 SLC30A5 SLC31A2 SLC32A1 SLC33A2 SLC35B4 SLC35C1 SLC35F3 SLC35F4 SLC35H1 SLC37A3 SLC39A3
SLC39A4 SLC4A1 SLC4A1AP SLC4A9 SLC5A11 SLC5A5 SLC6A11 SLC6A17 SLC6A5 SLC7A14 SLC8A1 SLC8A2 SLC8A3 SLC9A7 SLC9A8 SLC9A9 SLCO2B1 SLCO4A1 SLCO5A1 SLIT1 SLIT2 SLITRK1 SMAD2 SMAD5 SMARCAL1
SMARCC1 SMARCD3 SMARCE1 SNAP25 SNCAIP SNCB SNED1 SNPH SNRK SNTA1 SNTG1 SNTG2 SNU13 SNURF SNX1 SNX2 SORBS1 SORBS3 SORCS1 SORCS2 SORCS3 SORL1 SOX1 SP4 SPAG9
SPATA16 SPATA19 SPATA2 SPATA20 SPATA7 SPATS1 SPDEF SPG7 SPINK2 SPIRE2 SPOCK1 SPOCK3 SPRED3 SPSB1 SRC SRD5A1 SRM SRP54 SRPK1 SRXN1 SS18 SSR2 SST SSTR3 SSTR4
SSU72 SSX9P ST18 ST3GAL3 ST6GAL1 ST6GALNAC2 ST6GALNAC3 ST6GALNAC5 ST7 ST8SIA1 ST8SIA3 ST8SIA5 STAB2 STAG1 STAMBP STAT5B STC2 STEAP3 STK17B STK32C STK35 STK38 STMN1 STMN2 STMN3
STMN4 STOML2 STRA6 STX16 STX18 STX1A SUCLG2 SULT4A1 SUOX SUPT5H SUPT7L SVOP SYCN SYN2 SYNDIG1L SYP SYPL2 SYT1 SYT13 SYT14 SYT17 SYT3 SYT4 SYT5 SYT9
TAC1 TAC4 TACSTD2 TADA1 TADA3 TAF1B TAMALIN TAS1R3 TASP1 TBC1D1 TBC1D19 TBC1D2 TBC1D20 TBC1D22A TBC1D7 TBCB TBCD TBCEL TBK1 TBKBP1 TBL1XR1 TBL2 TBX19 TBX20 TBX21
TBX3 TCERG1 TCERG1L TCF20 TCF7 TCL1A TEAD1 TEF TEKT1 TENM2 TENM4 TERF2IP TEX101 TEX2 TEX264 THNSL1 THUMPD3 THY1 TIGD3 TIMELESS TIMM8A TLE3 TLK2 TLL1 TLL2
TLR9 TLX1 TM9SF3 TMC1 TMC7 TMCC3 TMCO4 TMED4 TMED9 TMEM106A TMEM108 TMEM121B TMEM17 TMEM18 TMEM40 TMEM41A TMEM43 TMEM51 TMEM63C TMEM68 TMEM86B TMEM98 TMIE TMPO TMPRSS13
TMPRSS5 TNFRSF11A TNFRSF17 TNFRSF8 TNFSF10 TNNI3K TNR TOB2 TOP1 TOP3B TOR1AIP1 TOR1B TPH2 TPK1 TPP1 TPRA1 TPT1 TRAF1 TRERF1 TRHDE TRIM17 TRIM27 TRIM28 TRIM29 TRIM31
TRIM36 TRIM44 TRIM60 TRIM61 TRIM62 TRIM66 TRIM9 TRIP12 TRPC3 TRPC7 TRPM1 TRPM3 TSEN2 TSGA13 TSKU TSN TSNAX TSPAN10 TSPAN15 TSPAN17 TSSK2 TTC14 TTC22 TTC4 TTC8
TTL TTLL1 TUBB3 TUBG1 TUBGCP3 TULP4 TUSC3 TWIST2 TWNK TXNRD1 TYRP1 TYW1 UBA5 UBASH3A UBE2E1 UBE2G2 UBE2J2 UBE2S UBE3B UBIAD1 UBLCP1 UBR2 UBXN10 UCK2 UCN
UGT3A1 UGT3A2 ULK1 UMODL1 UNC13A UNC5A UNC5B UNC5C UNC5CL UNC5D UNCX UPF1 UPP2 USP12 USP15 USP37 USP46 USP47 USP9Y USPL1 UTP11 UTP3 UTY UXS1 VAMP3
VAPB VASH1 VEPH1 VKORC1L1 VPREB1 VPS13A VPS25 VPS26C VPS33A VPS37B VPS52 VRK1 VRK3 VTI1A WARS1 WASF1 WASF3 WDR1 WDR24 WDR25 WDR72 WFS1 WHRN WIPI2 WNT1
WNT11 WNT3A WNT7B WNT8B WRAP73 WWP2 XCL1 XKR4 XKR6 XKR7 XPO1 XPO6 XPO7 XYLB YIF1A YTHDF1 YWHAH YWHAQ YY1 ZAP70 ZBTB16 ZBTB20 ZC3H10 ZC3H11A ZC3H12A
ZC3H3 ZC3HAV1 ZCCHC14 ZCCHC7 ZDHHC2 ZDHHC4 ZDHHC6 ZDHHC7 ZFAND2A ZFAND3 ZFHX2 ZFP2 ZFP37 ZFPM1 ZFYVE28 ZIK1 ZMAT4 ZMIZ1 ZMPSTE24 ZNF638 ZNHIT1 ZNHIT3 ZSWIM5
